Pelvic kidney
Homo sapiens, Enrichr library DisGeNET

Set type: genes associated with a disease
Resource: https://www.disgenet.org

Genes (12):
BAZ1B, CCNQ, CLIP2, ELN, FGFR1, GTF2I, GTF2IRD1, LIMK1, MLXIPL, RFC2, STRA6, TBL2
